Organism: Caenorhabditis elegans
Source: Gene Ontology annotations
Aspect: biological process
Evidence codes: IEA electronic annotation

Genes annotated directly (3):
- folt-1 (Folate transporter 1): involved in, IEA
- folt-2 (Folate-like transporter 2): involved in, IEA
- folt-3 (Folate-like transporter 3): involved in, IEA

Further genes annotated to more specific terms (4):
- hpo-12 (Mitochondrial thiamine pyrophosphate carrier)
- mrp-5 (Multidrug resistance-associated protein 5)
- rft-1 (Riboflavin transporter rft-1)
- rft-2 (Riboflavin transporter;Riboflavin transporter rft-2)

GO term: vitamin transport
The directed movement of vitamins into, out of or within a cell, or between cells, by means of some agent such as a transporter or pore. A vitamin is one of a number of unrelated organic substances that occur in many foods in small amounts and that are necessary in trace amounts for the normal metabolic functioning of the body.
Identifier: GO:0051180
Parent terms: is a transport
Child terms with annotated genes: thiamine transport (1); cobalamin transport (1); riboflavin transport (2); vitamin transmembrane transport (4)
